# Reflux nephropathy (disorder)

Organism: Homo sapiens
Source: DisGeNET, all sources
Class: Disease or Syndrome

Score below 0.1, mostly text-mined (13):
ACE, REN, AGT, AGTR1, CSF2, CXCL8, NOS2, SERPINE1, PAX2, PTGS2, TGFB1, TNF, OR10A4

UMLS: C3495566
